# MIRAGE syndrome

Organism: Homo sapiens
Source: GenCC gene-disease validity submissions

Genes (1):
- SAMD9 (sterile alpha motif domain containing 9): definitive (autosomal dominant, Ambry Genetics); moderate (autosomal dominant, Genomics England PanelApp); strong (autosomal dominant, Labcorp Genetics (formerly Invitae)) PMID:27182967 PMID:28346228; supportive (autosomal dominant, Orphanet) PMID:27182967; 2 more

Identifier: MONDO:0014888
